Disease: cerebellar ataxia, neuropathy, and vestibular areflexia syndrome
Species: Caenorhabditis elegans
Database: Alliance of Genome Resources disease annotations
Description: A syndrome characterized by adult onset of features ranging from isolated sensory peripheral neuropathy to slowly progressive cerebellar ataxia, neuropathy, and vestibular areflexia that has material basis in homozygous or compound heterozygous pentanucleotide repeat expansion or truncation mutations in the RFC1 gene on chromosome 4p14. Additional associated features include cough and gastroesophageal reflux.
Identifier: DOID:0070148
Synonyms: CANVAS; CEREBELLAR ATAXIA WITH NEUROPATHY AND BILATERAL VESTIBULAR AREFLEXIA SYNDROME; hereditary sensory and autonomic neuropathy type 1B; hereditary sensory and autonomic neuropathy, type IB; hereditary sensory and autonomic neuropathy, type I, with cough and gastroesophageal reflux; hereditary sensory neuropathy type 1B
Parent terms: is a hereditary sensory and autonomic neuropathy; is a autosomal recessive disease; is a cerebellar ataxia; is a syndrome; is a gastroesophageal reflux disease; is a Bilateral Vestibulopathy; is a Cough
Evidence codes: IEA electronic annotation

Associated genes (1):
- rfc-1 (Replication factor C subunit 1): implicated via orthology, IEA based on RFC1 (Hsa)
